PD231417
Homo sapiens, Probes & Drugs

Targets (10):
- CTDSP1 (CTD small phosphatase 1): biochemical pActivity 4.82
- FFP: biochemical pActivity 4.35
- KDM4E (lysine demethylase 4E): biochemical pActivity 4.65
- KMT2A (lysine methyltransferase 2A): biochemical pActivity 4.4
- L3MBTL1 (L3MBTL histone methyl-lysine binding protein 1): biochemical pActivity 5.1
- NPSR1 (neuropeptide S receptor 1): biochemical pActivity 4.9
- PKM (pyruvate kinase M1/2): biochemical pActivity 4.6
- POLB (DNA polymerase beta): biochemical pActivity 4.8
- RECQL (RecQ like helicase): biochemical pActivity 4.6
- TDP1 (tyrosyl-DNA phosphodiesterase 1): biochemical pActivity 5.0
